mesonephros of female
Mus musculus, Alliance of Genome Resources curated wild-type expression

Identifier: EMAPA:28909
Parent terms: is a mesonephros; part of female reproductive system
Child terms with annotated genes: mesonephric mesenchyme of female (214); mesonephric tubule of female (60); nephric duct of female, mesonephric portion (67); rete ovarii of mesonephros (5); coelomic epithelium of female mesonephros (18); paramesonephric duct of female, mesonephric portion (138); degenerating mesonephric tubule of female (6); degenerating mesonephric portion of nephric duct of female (8); developing vasculature of female mesonephros (13)
Aspect: anatomical structure

Genes expressed here (352):
- Fancc (Fanconi anemia, complementation group C): (TS22, RT-PCR) PMID:10951504
- Adam19: (TS20, RNA in situ); (TS21, RNA in situ)
- Elob: (TS21, RNA in situ)
- Reck: (TS21, RNA in situ)
- Col6a3: (TS20, RNA in situ)
- Trim47 (tripartite motif-containing 47): (TS21, RNA in situ)
- 5830407P18Rik: (TS20, RNA in situ)
- C4b: (TS21, RNA in situ)
- Paics (phosphoribosylaminoimidazole carboxylase, phosphoribosylaminoribosylaminoimidazole, succinocarboxamide synthetase): (TS20, RNA in situ)
- Lef1: (TS21, RNA in situ)
- Smoc2: (TS20, RT-PCR) PMID:19842175; (TS21, RNA in situ); 6 more
- Syisl: (TS21, RNA in situ)
- Lims1: (TS20, RNA in situ)
- Aldh1a2: (TS21, RNA in situ)
- Psmc2: (TS20, RNA in situ)
- Wnt4: (TS20, RNA in situ); (TS20, RT-PCR) PMID:30067986; 1 more
- Vnn1: (TS22, RT-PCR) PMID:15533830; (TS20, RT-PCR) PMID:15533830; 1 more
- Tgfbi: (TS21, RNA in situ); (TS20, RNA in situ)
- Nebl: (TS21, RNA in situ)
- Fam53a: (TS20, RNA in situ)
- Gulp1: (TS21, RNA in situ)
- Hapln1: (TS21, RNA in situ)
- Rad23b: (TS20, RNA in situ)
- Tcf21: (TS22, RT-PCR) PMID:15533830; (TS20, RT-PCR) PMID:15533830; 1 more
- Zfp623: (TS20, RNA in situ)
- Ndufa11: (TS21, RNA in situ)
- Wnt7b (WNT family member 7B): (TS20, RNA in situ)
- Ppp1r3c: (TS21, RNA in situ)
- Ror2: (TS21, RNA in situ) PMID:24753105; (TS20, RNA in situ) PMID:24753105
- Adamts19: (TS20, RT-PCR) PMID:15533830; (TS22, RT-PCR) PMID:15533830; 1 more
- Vcan: (TS20, RNA in situ)
- Nphp1: (TS21, RNA in situ)
- Cthrc1: (TS20, RNA in situ)
- Lamb1: (TS20, RNA in situ)
- Trim35: (TS21, RNA in situ)
- Gng2: (TS21, RNA in situ)
- Igf1: (TS21, RNA in situ)
- Tgm5 (transglutaminase 5): (TS21, RNA in situ)
- Arl1: (TS20, RNA in situ)
- Itga9: (TS21, RNA in situ)
- Npy: (TS21, RNA in situ); (TS20, RNA in situ)
- Igdcc3: (TS21, RNA in situ)
- Fzd2: (TS22, RT-PCR) PMID:17532316
- Prickle2: (TS21, RNA in situ)
- Sostdc1: (TS21, RT-PCR) PMID:15533830; (TS20, RT-PCR) PMID:15533830; 1 more
- Cyp4x1: (TS21, RNA in situ)
- Htra1: (TS21, RNA in situ)
- Lgals1: (TS21, RNA in situ)
- Dzip1: (TS21, RNA in situ); (TS20, RNA in situ)
- 4933409K07Rik: (TS21, RNA in situ)
- Kif5c: (TS21, RNA in situ)
- Nr0b1: (TS22, RT-PCR) PMID:15533830; (TS21, RT-PCR) PMID:15533830; 3 more
- Wnt5a: (TS22, RT-PCR) PMID:15533830; (TS21, RT-PCR) PMID:15533830; 2 more
- Psd2 (pleckstrin and Sec7 domain containing 2): (TS20, RNA in situ); (TS21, RNA in situ)
- Rhoa: (TS20, RNA in situ)
- Hbb-bh1: (TS21, RNA in situ)
- Epha4: (TS21, RNA in situ)
- 8030497I03Rik: (TS20, RNA in situ)
- Nr2f1os: (TS21, RNA in situ)
- Ddt: (TS21, RNA in situ)
- Slc27a2: (TS21, RNA in situ)
- Fktn: (TS20, RNA in situ)
- Adam24 (ADAM metallopeptidase domain 24): (TS20, RNA in situ)
- Mfap2: (TS20, RNA in situ)
- Smoc1: (TS20, RT-PCR) PMID:19842175; (TS22, RT-PCR) PMID:19842175; 1 more
- Egr1: (TS21, RNA in situ)
- Foxl2: (TS20, RT-PCR) PMID:21654186
- Cdh4: (TS23, RNA in situ); (TS20, RNA in situ)
- Lhx9: (TS22, RT-PCR) PMID:15533830; (TS21, RT-PCR) PMID:15533830; 1 more
- Mmrn1: (TS21, RNA in situ)
- Egfl6: (TS21, RNA in situ)
- Dhh: (TS20, RT-PCR) PMID:21654186
- Col13a1 (collagen, type XIII, alpha 1): (TS20, RNA in situ)
- Gli1: (TS20, RNA in situ) PMID:19842175; (TS21, RNA in situ) PMID:19842175
- Lars2 (leucyl-tRNA synthetase, mitochondrial): (TS22, RT-PCR) PMID:41255714; (TS20, RT-PCR) PMID:41255714
- Pbx2: (TS21, RNA in situ)
- Sparc: (TS20, RNA in situ)
- Rgs5: (TS21, RNA in situ)
- Gtf2f2: (TS20, RNA in situ)
- Fgf15: (TS23, RNA in situ)
- Lix1l: (TS21, RNA in situ)
- Mbtps1: (TS21, RNA in situ)
- Maf: (TS21, RNA in situ)
- Col4a5: (TS20, RNA in situ)
- Defb19: (TS22, RT-PCR) PMID:15533830; (TS21, RT-PCR) PMID:15533830; 1 more
- Actc1: (TS21, RNA in situ)
- Jag1: (TS20, RNA in situ)
- Ddx21: (TS20, RNA in situ)
- Riok2: (TS20, RNA in situ)
- Tmem45a: (TS21, RNA in situ)
- Carhsp1: (TS20, RNA in situ)
- Nuf2: (TS20, RNA in situ)
- Hdlbp: (TS21, RNA in situ)
- Ccdc182 (coiled-coil domain containing 182): (TS21, RNA in situ); (TS20, RNA in situ)
- Dazl: (TS22, RT-PCR) PMID:10951504
- C1qtnf2: (TS20, RNA in situ)
- Cdh11: (TS21, RNA in situ); (TS22, RT-PCR) PMID:15533830; 2 more
- Fbn1: (TS21, RNA in situ)
- Col23a1: (TS21, RNA in situ)
- C1qbp: (TS20, RNA in situ)
- Prss23: (TS21, RNA in situ)
- Cd34: (TS20, RNA in situ); (TS21, RNA in situ)
- Cpb2: (TS20, RNA in situ); (TS21, RNA in situ)
- Ptgds: (TS20, RT-PCR) PMID:15533830; (TS21, RT-PCR) PMID:15533830; 1 more
- Pdgfra: (TS21, RT-PCR) PMID:15533830; (TS21, RNA in situ); 2 more
- Gli2: (TS21, RNA in situ) PMID:19842175; (TS20, RNA in situ) PMID:19842175
- Pmaip1: (TS21, RNA in situ)
- Lama1: (TS20, RNA in situ)
- Irx3: (TS20, RT-PCR) PMID:21654186
- Fancg: (TS22, RT-PCR) PMID:10951504
- Canx: (TS21, RNA in situ)
- Col8a2: (TS21, RNA in situ)
- Xist: (TS20, RT-PCR) PMID:41255714; (TS20, RNA in situ); 1 more
- Anks1b: (TS22, RT-PCR) PMID:41255714; (TS20, RT-PCR) PMID:41255714
- Apcdd1: (TS21, RNA in situ)
- Rps9: (TS20, RNA in situ); (TS21, RNA in situ)
- Gpd1: (TS21, RNA in situ)
- Itih5: (TS21, RNA in situ)
- Ptger4: (TS21, RNA in situ)
- Nfat5 (nuclear factor of activated T cells 5): (TS21, RNA in situ)
- Fgfr2: (TS20, RT-PCR) PMID:15533830; (TS22, RT-PCR) PMID:15533830; 1 more
- Meg3: (TS20, RNA in situ); (TS21, RNA in situ)
- Trpc2: (TS20, RNA in situ)
- Itgb7: (TS20, RNA in situ)
- Fbxo30: (TS20, RNA in situ)
- Col16a1: (TS20, RNA in situ)
- Ptk2: (TS20, RNA in situ) PMID:20737507; (TS21, RNA in situ) PMID:20737507
- Dtna: (TS20, RT-PCR) PMID:15533830; (TS22, RT-PCR) PMID:15533830; 1 more
- Rbms2 (RNA binding motif, single stranded interacting protein 2): (TS20, RNA in situ)
- Igfbp7 (insulin-like growth factor binding protein 7): (TS20, RNA in situ); (TS21, RNA in situ)
- Ly86: (TS21, RNA in situ)
- Ctxn3: (TS21, RNA in situ)
- Efna1: (TS21, RNA in situ)
- Smarca5: (TS21, RNA in situ)
- Nanos2: (TS20, RT-PCR) PMID:20833365
- Acox3 (acyl-Coenzyme A oxidase 3, pristanoyl): (TS20, RNA in situ)
- Sfrp2: (TS22, RNA in situ) PMID:16700072; (TS21, RNA in situ) PMID:16700072
- Edf1: (TS21, RNA in situ)
- Mir202: (TS20, RT-PCR) PMID:41255714; (TS22, RT-PCR) PMID:41255714
- Serpine2: (TS21, RT-PCR) PMID:15533830; (TS22, RT-PCR) PMID:15533830; 1 more
- Itga4: (TS21, RNA in situ)
- D130062J21Rik: (TS20, RNA in situ)
- Pcdh19: (TS20, RNA in situ)
- Hoxa10: (TS20, RNA in situ)
- Fyttd1: (TS20, RNA in situ)
- Mybpc1: (TS21, RNA in situ)
- Cbln4: (TS20, RT-PCR) PMID:15533830; (TS21, RT-PCR) PMID:15533830; 2 more
- Zeb2: (TS21, RNA in situ)
- Grhl1: (TS21, RNA in situ)
- Arpc1b: (TS21, RNA in situ)
- Col6a1: (TS20, RNA in situ); (TS23, RNA in situ)
- Ncbp2: (TS20, RNA in situ)
- Prdm1: (TS21, RNA in situ)
- Spry2 (sprouty RTK signaling antagonist 2): (TS21, RNA in situ)
- Rbp1: (TS21, RNA in situ)
- Bmp2: (TS22, RT-PCR) PMID:15533830; (TS20, RT-PCR) PMID:15533830; 2 more
- Klhl4: (TS21, RNA in situ)
- Col4a2: (TS20, RNA in situ)
- Nfia: (TS21, RNA in situ)
- Mrps23: (TS21, RNA in situ)
- Fzd7: (TS22, RT-PCR) PMID:17532316
- Ren1: (TS22, RT-PCR) PMID:15533830; (TS20, RT-PCR) PMID:15533830; 1 more
- P4ha1 (procollagen-proline, 2-oxoglutarate 4-dioxygenase (proline 4-hydroxylase), alpha 1 polypeptide): (TS20, RNA in situ)
- Zfpm2: (TS20, RT-PCR) PMID:15533830; (TS22, RT-PCR) PMID:15533830; 1 more
- Dnajc15: (TS21, RNA in situ)
- Pid1: (TS21, RNA in situ)
- Rbm39: (TS21, RNA in situ)
- Aadac: (TS21, RNA in situ)
- Prokr2: (TS20, RT-PCR) PMID:15533830; (TS22, RT-PCR) PMID:15533830; 1 more
- Myct1: (TS21, RNA in situ)
- Elfn1: (TS21, RNA in situ)
- Gata4: (TS21, RT-PCR) PMID:15533830; (TS20, RT-PCR) PMID:15533830; 1 more
- Igfbp2 (insulin-like growth factor binding protein 2): (TS21, RNA in situ)
- Lhx1os: (TS20, RNA in situ)
- Rel: (TS21, RNA in situ)
- Sbspon: (TS21, RNA in situ)
- Dnm3os: (TS21, RNA in situ)
- Enc1: (TS21, RNA in situ)
- Srrm1: (TS20, RNA in situ)
- Meis1: (TS20, RNA in situ)
- Mc2r: (TS22, RT-PCR) PMID:15533830; (TS21, RT-PCR) PMID:15533830; 1 more
- Tmem100: (TS23, RNA in situ)
- Pja1: (TS20, RNA in situ)
- Fbln2 (fibulin 2): (TS21, RNA in situ) PMID:19864314; (TS20, RNA in situ) PMID:19864314
- Sox9: (TS20, RT-PCR) PMID:15533830; (TS20, RT-PCR) PMID:21654186; 2 more
- Cd2ap (CD2-associated protein): (TS21, RNA in situ)
- Nusap1: (TS20, RNA in situ)
- Lgr5: (TS21, RNA in situ)
- Cep83: (TS21, RNA in situ)
- Ntrk3: (TS21, RNA in situ)
- Adamts5: (TS20, RNA in situ)
- Fgf9: (TS22, RT-PCR) PMID:15533830; (TS21, RT-PCR) PMID:15533830; 2 more
- Farsb: (TS20, RNA in situ)
- Rspo1: (TS21, RNA in situ); (TS20, RT-PCR) PMID:21654186
- Fbn2: (TS20, RNA in situ)
- Man1a2: (TS21, RNA in situ)
- Hs3st3b1: (TS21, RNA in situ)
- Elovl6: (TS20, RNA in situ)
- Scnn1b: (TS21, RNA in situ)
- Lrrc40: (TS20, RNA in situ)
- Stc1: (TS21, RNA in situ)
- Cdkn1a: (TS21, RNA in situ)
- Pcnt: (TS20, RNA in situ)
- Pepd: (TS20, RNA in situ)
- Ddr2: (TS21, RNA in situ)
- Gfra1: (TS21, RNA in situ)
- Atp5mc1: (TS21, RNA in situ)
- Tshz3: (TS21, RNA in situ)
- Ofd1: (TS21, RNA in situ)
- Macrod2: (TS21, RNA in situ)
- Crtap: (TS20, RNA in situ)
- Gas6: (TS20, RNA in situ)
- Ywhab: (TS20, RNA in situ)
- Lmcd1: (TS21, RNA in situ)
- Ace2: (TS21, RNA in situ)
- Tmem255a: (TS21, RNA in situ)
- Emilin1: (TS21, RNA in situ)
- Ehbp1l1: (TS21, RNA in situ)
- Sh3bgrl: (TS20, RNA in situ)
- Efr3a: (TS21, RNA in situ)
- Olfml3: (TS21, RNA in situ)
- Cd24a (CD24a antigen): (TS20, RNA in situ)
- Kpna2: (TS20, RNA in situ); (TS23, RNA in situ)
- Loxl1: (TS20, RNA in situ)
- Sfrp5: (TS21, RNA in situ) PMID:16700072
- Ano1: (TS20, RNA in situ); (TS23, RNA in situ)
- Ngfr: (TS20, RT-PCR) PMID:15533830; (TS22, RT-PCR) PMID:15533830; 1 more
- Nr5a1: (TS22, RT-PCR) PMID:15533830; (TS21, RT-PCR) PMID:15533830; 1 more
- Bgn: (TS20, RNA in situ)
- Col14a1: (TS20, RNA in situ)
- Iqgap2: (TS21, RNA in situ)
- Greb1: (TS20, RNA in situ)
- Emx2: (TS21, RT-PCR) PMID:15533830; (TS20, RT-PCR) PMID:15533830; 1 more
- Pdgfa: (TS21, RNA in situ); (TS21, RT-PCR) PMID:15533830; 2 more
- Slc3a1: (TS21, RNA in situ)
- Myh11 (myosin, heavy polypeptide 11, smooth muscle): (TS23, RNA in situ)
- Psme3 (proteaseome (prosome, macropain) activator subunit 3 (PA28 gamma, Ki)): (TS21, RNA in situ)
- Cldn5: (TS21, RNA in situ)
- Ms4a6b: (TS21, RNA in situ)
- Golm2: (TS21, RNA in situ)
- Col9a3: (TS22, RT-PCR) PMID:15533830; (TS21, RT-PCR) PMID:15533830; 1 more
- Dag1 (dystroglycan 1): (TS20, RNA in situ)
- Rev3l: (TS21, RNA in situ)
- Amh: (TS20, RT-PCR) PMID:21654186
- Tagln: (TS21, RNA in situ)
- Fus: (TS20, RNA in situ)
- Col2a1: (TS22, RT-PCR) PMID:15533830; (TS20, RT-PCR) PMID:15533830; 1 more
- Dact1: (TS21, RNA in situ)
- Fst: (TS22, RT-PCR) PMID:15533830; (TS20, RT-PCR) PMID:15533830; 2 more
- Poldip2: (TS20, RNA in situ)
- Pgam1: (TS20, RNA in situ)
- Mtap: (TS20, RNA in situ)
- Col5a2: (TS20, RNA in situ)
- 1110002E22Rik: (TS21, RNA in situ)
- Gnb4: (TS21, RNA in situ)
- Kcnj8: (TS21, RNA in situ)
- Kdm1a: (TS22, RNA in situ)
- Mfap4: (TS21, RNA in situ); (TS20, RNA in situ)
- Cd99l2: (TS21, RNA in situ)
- Osr2: (TS21, RNA in situ)
- Shh: (TS21, RNA in situ) PMID:19842175
- S1pr3: (TS21, RNA in situ)
- Ptn: (TS20, RNA in situ)
- Col3a1: (TS21, RNA in situ)
- Enpep: (TS21, RNA in situ)
- Hhip (Hedgehog-interacting protein): (TS21, RT-PCR) PMID:15533830; (TS22, RT-PCR) PMID:15533830; 1 more
- Sgcb (sarcoglycan, beta (dystrophin-associated glycoprotein)): (TS20, RNA in situ)
- Sox17: (TS21, RNA in situ)
- Dkk1: (TS21, RNA in situ)
- Myl9: (TS21, RNA in situ)
- Fbp1: (TS21, RNA in situ)
- Sp5: (TS20, RT-PCR) PMID:21654186
- Cxxc4: (TS21, RNA in situ)
- Snrnp70: (TS20, RNA in situ)
- Aard (alanine and arginine rich domain containing protein): (TS20, RT-PCR) PMID:15533830; (TS21, RT-PCR) PMID:15533830; 2 more
- Tcn2: (TS21, RNA in situ)
- Lama4: (TS20, RNA in situ); (TS21, RNA in situ)
- Smu1: (TS20, RNA in situ)
- Wnt7a: (TS21, RNA in situ)
- Cyp11a1: (TS20, RT-PCR) PMID:21654186; (TS22, RT-PCR) PMID:15533830; 1 more
- Rif1: (TS20, RNA in situ)
- Slc18a1: (TS21, RNA in situ)
- Wt1: (TS21, RT-PCR) PMID:15533830; (TS20, RT-PCR) PMID:15533830; 1 more
- Hpgd: (TS21, RNA in situ)
- Ptprz1: (TS20, RNA in situ)
- Gsdmc4: (TS21, RNA in situ)
- Unc5cl: (TS21, RNA in situ)
- Cyp26b1: (TS20, RT-PCR) PMID:15533830; (TS20, RT-PCR) PMID:21654186
- Fzd1: (TS22, RT-PCR) PMID:17532316
- Kcnab1 (potassium voltage-gated channel, shaker-related subfamily, beta member 1): (TS21, RNA in situ)
- Dmrt1: (TS20, RT-PCR) PMID:15533830
- Sema5a: (TS21, RNA in situ)
- Lhx1: (TS21, RNA in situ); (TS23, RNA in situ); 2 more
- Ddx47: (TS20, RNA in situ)
- Mro: (TS22, RT-PCR) PMID:15533830; (TS21, RT-PCR) PMID:15533830; 1 more
- Nid2: (TS20, RNA in situ)
- Hbb-y: (TS21, RNA in situ)
- Tgfb1i1: (TS21, RNA in situ)
- Ints10: (TS20, RNA in situ)
- Acaa1b: (TS21, RNA in situ)
- Ccne2 (cyclin E2): (TS21, RNA in situ)
- Unc5d: (TS21, RNA in situ)
- Col9a1: (TS21, RNA in situ); (TS20, RNA in situ)
- Pmpca: (TS20, RNA in situ)
- Axin2: (TS20, RT-PCR) PMID:21654186; (TS22, RNA in situ)
- Mir6236: (TS20, RT-PCR) PMID:41255714; (TS22, RT-PCR) PMID:41255714
- Star (steroidogenic acute regulatory protein): (TS22, RT-PCR) PMID:15533830; (TS20, RT-PCR) PMID:15533830; 1 more
- Mynn: (TS20, RNA in situ)
- Mir6240: (TS20, RT-PCR) PMID:41255714; (TS22, RT-PCR) PMID:41255714
- Csrp1: (TS21, RNA in situ)
- Gata2: (TS20, RNA in situ) PMID:11804789; (TS21, RT-PCR) PMID:15533830; 5 more
- C1qa: (TS20, RNA in situ)
- Npnt: (TS23, RNA in situ)
- Prpf19: (TS20, RNA in situ)
- Lrrn4: (TS21, RNA in situ)
- Gtf2f1: (TS20, RNA in situ)
- Cnbp: (TS20, RNA in situ)
- Serpini1: (TS21, RNA in situ)
- Aspn: (TS20, RNA in situ)
- Scarb1: (TS22, RT-PCR) PMID:15533830; (TS21, RT-PCR) PMID:15533830; 1 more
- Myo15b: (TS21, RNA in situ)
- Synpo (synaptopodin): (TS21, RNA in situ)
- Cyp51: (TS20, RNA in situ)
- Col18a1 (collagen, type XVIII, alpha 1): (TS20, RNA in situ); (TS23, RNA in situ)
- B230117O15Rik: (TS20, RNA in situ)
- Dnmt1: (TS22, RNA in situ)
- Cltrn: (TS21, RNA in situ)
- Slc6a20b: (TS21, RNA in situ)
- Col19a1: (TS21, RNA in situ)
- Mfap1b: (TS20, RNA in situ)
- Gria4: (TS21, RNA in situ)
- Hsd3b1: (TS21, RT-PCR) PMID:15533830; (TS20, RT-PCR) PMID:15533830; 1 more
- Papss2: (TS20, RNA in situ)
- Serping1 (serine (or cysteine) peptidase inhibitor, clade G, member 1): (TS21, RNA in situ)
- Qki: (TS20, RT-PCR) PMID:15533830; (TS22, RT-PCR) PMID:15533830; 1 more
- Cbln1: (TS20, RT-PCR) PMID:15533830
- Gpr183: (TS21, RNA in situ)
- Ltbp1: (TS20, RNA in situ); (TS23, RNA in situ)
- Nr2f2: (TS21, RNA in situ)
- Limd2: (TS20, RNA in situ)
- Gja1: (TS23, RNA in situ); (TS21, RNA in situ)
- Tgfbr1: (TS21, RNA in situ)
- Aff3: (TS21, RNA in situ)
- Stra8: (TS20, RT-PCR) PMID:20833365
- Tdrkh: (TS21, RNA in situ)
- Pcyox1: (TS20, RNA in situ)
- Usp39: (TS20, RNA in situ)
- Fanca: (TS22, RT-PCR) PMID:10951504
- Clp1: (TS20, RNA in situ)
- Bacc1: (TS21, RNA in situ)
- Sae1: (TS20, RNA in situ)
- Neat1: (TS22, RT-PCR) PMID:41255714; (TS20, RT-PCR) PMID:41255714

Further genes annotated to more specific terms (34):
9230110F11Rik Ackr3 Akr1c12 Cdh1 Cdh3 Cpm Elavl1 Entpd5 Esr1 Gli3 Gpm6b Hoxb8 Iqcm Kdr Kmt2c Mfge8 Mup11 Nampt Niban1 Pax2 Pax8 Phlda2 Plppr4 Slco4c1 Spint2
Svopl Tbx2 Tbx3 Timm9 Tmem147 Ttr Upk3a Usp9x Vldlr
